Organism: Homo sapiens
Source: ChEA3 tissue library, endocrine glands
Content: genes co-expressed with the factor in samples of this tissue

Co-expressed genes (300):
CDC26, MORN2, SLC25A17, PHF5A, CHMP1A, HMGN1, SBDS, ABITRAM, PRELID1P1, SELENOF, SUMO1, UTP3, DHPS, CHMP2B, TXNDC9, SP2, COIL, STRAP, SBDSP1, EIF3EP1, BUD13, DNAJC25-GNG10, KLHDC3, TFG, ANO10,
RAMAC, EEF1A1P29, MEA1, MTERF2, GEMIN7, CUTA, ITGB1BP1, VPS29, GTF3C5, NFKBIE, YWHAZ, NSA2, PIGU, CFAP20, RAB35, SNRNP40, SMIM30, PEX39, RPS7P14, AP4M1, TOR2A, DYNLT1, ZBTB9, ISY1, COQ10B,
TEX30, UMAD1, BLCAP, TAGLN2, PCMT1, SF3B4, SEC61B, MRPL9, CTD-2666L21.2, IFRD2, ZC3H11B, C5orf22, EXOSC1, RPS2P7, EMD, DNAJC8, CAP1, DCPH1, GOLPH3, MYL12B, ATG3, ZSCAN9, METTL5, ZNF610, RP11-371E8.4,
PTGES3L-AARSD1, WDR20, RPL23AP48, COPS3, RRP9, MSRB2, FUNDC2, RGS13, MCM5, BRK1, PSMA3, FAM50A, PANK4, NECAP1, DNAJB5, RPL5P1, CD320, RAX2, MTERF3, C9orf152, LY6G5B, FARS2, PDZD11, SGTB, RP11-16F15.2,
MAPRE1, EMP3, INTS5, MRPL13, SWI5, GOLGA7, ZC3H15, ARPC4, SNW1, RAB7A, SHLD3, SNRNP48, LDOC1, RPL7AP66, DEGS1, PDCL, TRAF4, MPHOSPH6, ERCC3, EEF1A1P36, ARL4D, RCHY1, ANXA5, CASP3, MGME1,
IMPA1, RP11-146N23.1, CHMP5, ARPC5, RP11-330L19.1, PHF23, POLR2K, CRYL1, TOP3B, POLR3F, UBR7, UBE2E1, UBE2S, RP11-447H19.3, NRM, CLDND1, LTK, SMPD2, RP11-831H9.11, SPOUT1, TPM3, TNFRSF12A, RNF34, PRPF4, SSBP3,
SRP54, EEF1B2P1, BAG5, TXNDC17, VPS37C, ACTG1P12, TMEM50A, LAMTOR3, ZNF625, TMEM60, GCA, PIERCE2, PRDX1P1, CDC37, ALYREF, NPM1P46, RLIG1, PIPSL, AC004951.5, MCU, PLEKHF2, C1GALT1C1, RFC5, TBL3, RMI1,
C6orf136, AC009961.2, RPS7P1, RP3-423B22.5, ARPC3, RPL26P19, ACTL6A, ARL8B, AC005176.2, PSMD4, RP11-439L8.2, GYG1P1, PRKACB, PPP2R3C, AKR7A2, PIH1D1, AK2, COX11, OPN3, GALT, RP11-109L13.1, RPL37P6, CDADC1, EIF3I, PSENEN,
C18ORF21, SLC3A2, TNFAIP1, PSTK, CHTF18, SLC35G1, TADA1, RPS4XP3, ARL13B, ZNF787, RABGEF1, WSB2, ACTG1P4, NOC2LP1, ZNF155, RPL21P17, EIF4H, ORMDL1, RP11-20O24.1, FAM3C, XPO6, KYAT3, BATF3, EIF4A2P4, SRSF2,
RP11-553P9.1, IL27RA, RFK, HTRA2, NENF, RSL24D1, SMPD4, SLC35B2, AZI2, RPS4XP11, M6PR, RPL15P1, RPSA, MRPL1, AIFM3, PPP1R18, TMEM79, ZNF620, LSMEM2, SIRT3, SF3A2, TULP3, IPPK, TRIM3, RUNX1,
NDUFAF2, RPS24, CCDC124, SLC75A1, HAUS7, WTAP, PUSL1, PSMG2, RP11-204C16.4, MORF4L2, SNU13, RP4-641G12.4, RNF126, AKIRIN1, ST13P19, NAA35, MAX, GOLT1B, EEF1A1P15, YTHDF1, HNRNPL, PSMA2, ACTBP6, RPL21P11, NR2C2AP,
INIP, RPL13AP5, PIAS3, HSPA8P5, GNG10, TBC1D23, ARPC5L, RPL7P19, RP11-507E23.1, STMN1P1, PIP4K2C, ACTG1, TMEM69, PRDX6, EZH2, RAB34, NUMBL, R3HCC1, VBP1, TRAPPC14, EIF3D, AP1S2, RPS3AP12, RP4-597J3.1, NXT1

Transcription factor: ZNF706 (zinc finger protein 706)
